Disease: hypomyelinating leukodystrophy 11
Species: Homo sapiens
Database: Alliance of Genome Resources disease annotations
Description: A hypomyelinating leukodystrophy characterized by autosomal recessive inheritance of delayed psychomotor development and other neurologic features associated with hypomyelination that has material basis in homozygous or compound heterozygous mutation in the POLR1C gene on chromosome 6p21.
Identifier: DOID:0060792
Synonyms: 4H leukodystrophy 3; HLD11
Parent terms: is a autosomal recessive disease; is a hypomyelinating leukodystrophy
Evidence codes: IAGP association of genotype and phenotype

Associated genes (1):
- POLR1C (RNA polymerase I and III subunit C): implicated, IAGP
